Organism: Homo sapiens
Source: Harmonizome dataset Reactome Pathways
Set type: pathway
Association: protein-pathway associations from curated pathways
Measurement: association by literature curation

Genes (22):
- CDK1 (cyclin dependent kinase 1)
- NRAS (NRAS proto-oncogene, GTPase)
- KRAS (KRas proto-oncogene, GTPase)
- YWHAB (tyrosine 3-monooxygenase/tryptophan 5-monooxygenase activation protein beta)
- TYK2 (tyrosine kinase 2)
- MAPK3 (mitogen-activated protein kinase 3)
- IL6R (interleukin 6 receptor)
- MAPK1 (mitogen-activated protein kinase 1)
- RIT1 (Ras like without CAAX 1)
- MAP2K2 (mitogen-activated protein kinase kinase 2)
- JAK2 (Janus kinase 2)
- HRAS (HRas proto-oncogene, GTPase)
- BRAF (B-Raf proto-oncogene, serine/threonine kinase)
- IL6ST (interleukin 6 cytokine family signal transducer)
- MAP2K1 (mitogen-activated protein kinase kinase 1)
- NGF (nerve growth factor)
- IL6 (interleukin 6)
- NTRK1 (neurotrophic receptor tyrosine kinase 1)
- PTPN11 (protein tyrosine phosphatase non-receptor type 11)
- RIT2 (Ras like without CAAX 2)
- JAK1 (Janus kinase 1)
- RAF1 (Raf-1 proto-oncogene, serine/threonine kinase)

Gene set: Signalling to p38 via RIT and RIN
Link: http://www.reactome.org/PathwayBrowser/#/R-HSA-187706
